Organism: Homo sapiens
Source: ChEA3 tissue library, innate immunity
Content: genes co-expressed with the factor in samples of this tissue

Co-expressed genes (300):
IGKV2-26, AC138623.1, GS1-111G14.1, HMGN2P7, RP11-332E4.1, RP11-157L10.1, IGKV1OR22-1, RPL7P39, AC009286.1, RPL23AP8, RP1-52D1.1, RPSAP40, RPL29P30, RP11-77P16.3, RPL32P28, AC016700.6, BDH2P1, RP11-3J11.1, RPL39P40, CTD-2593A12.2, RP11-392E22.3, CTB-152G17.5, RP11-346J10.3, CTD-2090I13.3, IGKV2OR22-4,
FABP1, GPR25, IGHV3-29, CSNK1A1P3, RP11-281J9.1, RFESDP1, RPL39P, RP11-123J14.1, RP5-1097F14.1, RP11-302F12.1, RP11-6C10.1, RP11-622A1.1, RP11-93O17.1, GS1-21A4.2, RP11-466F5.3, RPS27P20, CYCSP22, TRBV10-2, TRAV30, OR1E2, RP11-520H14.1, UGT3A2, MYL2, ATP6V1G1P3, RP11-64C12.9,
RPSA2, TRBV29-1, TRAJ43, TRBV21-1, RP11-368P15.2, RP11-336N8.3, RP11-428J1.2, RPL12P41, IGHV1-45, RPS17P8, ARIH2P1, RP11-157D18.2, RP11-119H12.4, TRBV3-1, MYO5BP2, AC104306.1, RP1-249H1.3, TBXT, HMGN2P27, RP11-251G23.2, SLC45A3, RP11-404F10.6, AC105399.2, CHCHD2P6, TRBV6-2,
CTB-127M13.1, RP5-1120P11.4, IGKV2-10, SNRPCP3, TRBV6-7, TRBV19, MSL3B, FCRL4, RPS26P43, RP11-252I14.1, RPS17P2, SCFD2, CTD-2312P21.1, TRBV5-6, AQP12B, RP11-211N8.3, AC092566.1, TRAV12-2, TRBV10-1, TRAV9-2, DBH, HAUS6P1, ENDOU, RTN4R, GAPDHP52,
HTRA4, RPL7P50, RPL26P34, IGKV1D-37, RP11-416H1.1, CTC-232P5.4, RPL31P63, PTGES3P2, Z69890.1, FCMR, RPL21P104, LTAP1, IGLV2-18, RPL26P37, RP11-395C3.1, SARDH, RPL12P33, RP11-876N24.1, IGHV3-62, RP11-14I2.2, ACY1, CTD-2583A14.1, RP1-199H16.6, PPIAP22, B4GALT3,
RPL19P13, RP1-140K8.2, TRBV7-9, HS3ST2, RPL12P32, SARS2, RP11-270C12.3, RP11-456J20.1, GDF15, LCE3A, FBP1, MPG, AC104389.32, FAM86B2, TRDJ1, RP11-101P17.15, AP000593.6, RPL39P33, RP11-178D12.2, CD177, RPS6KA1, HNRNPA1P23, OIP5, SERINC2, AC104843.4,
IGLV3-9, IGKV2D-18, RPL7AP73, PPIE, ADH5P4, IGKV1D-22, HMGN2P10, CTD-2116N17.1, IGKV1D-42, ALPL, TK1, RP11-574F21.3, TRAV26-1, RAD51, BTN1A1, IGLV7-43, RASGRF1, RPL23AP38, KLK1, TDRD9, RPS3P6, HAX1, GPR150, COX17P1, NCR3,
LIM2, ZNF322P1, RP5-1052I5.2, MLLT10P1, SCARB1, RPS12P23, GUSB, TRBV4-1, TRAV1-2, ITGB1BP1, RP11-79E3.1, RP11-348H3.2, RPL21P43, H3-7, CD22, H4C3, IGHV4-55, RPL21P107, RP11-118M12.2, RPSAP9, RP11-490H24.5, SLC29A3, CRIP1P2, CRIP1P4, RPS5,
ATP5MGP4, IGKV2D-24, RP11-307L3.2, CHCHD6, TRAV23DV6, RPL7AP71, NDUFB9, SCN4A, ACOT6, C11orf52, MRPL37, TEKT5, SLC29A1, ALG1L13P, GCHFR, RNASEH2A, PM20D1, RPL37P23, RPS6KA2, SDHB, RPL29P22, AQP8, EIF3FP3, SRP9P1, RP1-152L7.8,
IGLV1-36, RPL31P35, RP5-979D14.1, COCH, EIF4EP2, RP11-219I21.1, ESRRAP2, RPS18, ADCY3, RPL31P41, CH17-219N22.1, RP3-469D22.1, MLX, AVPI1, KCNAB2, SLC39A11, C19orf48P, STOML2, RPS28P7, RP11-618I10.1, TBC1D10C, RPL34P31, CENPM, TRAV39, FAR2,
LASP1, UQCRH, MANSC4, TFRC, TRBV11-3, PRDX6, SLC39A3, SUMO2P1, ATP5MC3, EIF3FP1, AICDA, SNRPEP2, TMED10P2, IGKV1-5, RP11-616K6.1, RP11-147K6.1, TRBJ2-2, RPL35AP35, OR52N2, PSMB3P2, IGHE, SLC38A12, SSR2, IGKV1OR9-2, RP11-439I14.1,
AC006539.6, RPS4XP20, MTX1, HSPD1P3, IGLC7, ISM1, PTDSS1, RHOBTB2, RITA1, TSTD1, RP1-241P17.4, TRBV12-4, MRPL10, RP5-1057J7.1, SDR16C5, ADSL, HMGN1P37, RP11-392P7.1, TRAV38-2DV8, RP11-333A23.2, TRBV14, SDHC, MAGEB2, MRPS12, COL8A2

Transcription factor: TP73 (tumor protein p73)
